Relations of Homo sapiens C1orf87 in MSigDB transcription factor motif sets, through Pathway Commons

C1orf87 has its expression controlled by FOXC1; FOXJ2; FOXM1; LHX3; PITX2; POU3F1; SP1; VSX1.